Organism: Homo sapiens
Source: Alliance of Genome Resources disease annotations
Evidence codes: IEA electronic annotation

Associated genes (2):
- ELOVL4 (ELOVL fatty acid elongase 4): implicated via orthology, IEA based on Elovl4 (Mmu)
- ABCA4 (ATP binding cassette subfamily A member 4): implicated via orthology, IEA based on Abca4 (Mmu)

Further genes annotated to more specific terms (2):
- PROM1 (prominin 1)
- RDH8 (retinol dehydrogenase 8)

Disease: Stargardt disease
An age related macular degeneration that is characterized by progressive vision loss usually to the point of legal blindness.
Identifier: DOID:0050817
Synonyms: juvenile macular degeneration; Stargardt's disease; Stargardt macular degeneration; STGD
Parent terms: is a age related macular degeneration
Child terms with annotated genes: Stargardt disease 3 (1); Stargardt disease 4 (1); Stargardt disease 5 (1); Stargardt disease 1 (1)
